cytosolic small ribosomal subunit
Caenorhabditis elegans, Gene Ontology annotations

The small subunit of a ribosome located in the cytosol.

Identifier: GO:0022627
Parent terms: is a small ribosomal subunit; part of cytosolic ribosome
Aspect: cellular component
Evidence codes: IBA biological aspect of ancestor; IEA electronic annotation; ISS sequence or structural similarity

Genes annotated directly (6):
- rps-28 (Small ribosomal subunit protein eS28): part of, ISS; IBA
- rpsa-1 (Small ribosomal subunit protein uS2): part of, IBA; IEA
- rps-26 (Small ribosomal subunit protein eS26): part of, ISS; IBA
- rps-3A (Small ribosomal subunit protein eS1): part of, IEA
- rps-20 (Small ribosomal subunit protein uS10): part of, IBA; ISS PMID:9851916
- rps-23 (Small ribosomal subunit protein uS12): part of, ISS; IBA

Genes annotated directly: part of, IBA (24):
- rps-13 (Small ribosomal subunit protein uS15)
- rps-9 (Small ribosomal subunit protein uS4)
- rps-15 (Small ribosomal subunit protein uS19)
- rps-16 (Small ribosomal subunit protein uS9)
- rps-21 (Small ribosomal subunit protein eS21)
- rps-5 (Small ribosomal subunit protein uS7)
- T07A9.14 (Small ribosomal subunit protein eS24)
- rps-19 (Small ribosomal subunit protein eS19)
- rps-10 (Plectin/eS10 N-terminal domain-containing protein)
- rps-25 (Small ribosomal subunit protein eS25)
- rps-7 (Small ribosomal subunit protein eS7)
- rps-15A (Ribosomal Protein, Small subunit)
- rps-11 (Small ribosomal subunit protein uS17)
- rps-12 (Small ribosomal subunit protein eS12)
- fau-1 (Ubiquitin-like domain-containing protein)
- rps-29 (Small ribosomal subunit protein uS14)
- rps-17 (Small ribosomal subunit protein eS17)
- rps-8 (Small ribosomal subunit protein eS8)
- rps-27 (Small ribosomal subunit protein eS27)
- rps-3 (Small ribosomal subunit protein uS3)
- rps-24 (Small ribosomal subunit protein eS24)
- rps-4 (Small ribosomal subunit protein eS4)
- rps-2 (Small ribosomal subunit protein uS5)
- rps-14 (Small ribosomal subunit protein uS11)
